Organism: Gallus gallus
Source: Gene Ontology annotations
Aspect: biological process
Evidence codes: IBA biological aspect of ancestor; IEA electronic annotation

Genes annotated directly (1):
- GGPS1 (geranylgeranyl diphosphate synthase 1): involved in, IEA; IBA

Genes annotated directly: involved in, IEA (11):
- HMGCR (3-hydroxy-3-methylglutaryl-CoA reductase)
- ISPD
- MVD (mevalonate diphosphate decarboxylase)
- COQ2 (coenzyme Q2, polyprenyltransferase)
- IDI1 (isopentenyl-diphosphate delta isomerase 1)
- PDSS1 (prenyl (decaprenyl) diphosphate synthase, subunit 1)
- PDSS2 (prenyl (decaprenyl) diphosphate synthase, subunit 2)
- HMGCS1 (3-hydroxy-3-methylglutaryl-CoA synthase 1)
- MVK (mevalonate kinase)
- FDPS (farnesyl diphosphate synthase)
- HMGCS2 (3-hydroxy-3-methylglutaryl-CoA synthase 2)

Further genes annotated to more specific terms (11):
- PMVK (phosphomevalonate kinase)
- DHDDS (dehydrodolichyl diphosphate synthase subunit)
- DPM1 (dolichyl-phosphate mannosyltransferase subunit 1, catalytic)
- ALDH1A2 (aldehyde dehydrogenase 1 family member A2)
- ALDH1A3 (aldehyde dehydrogenase 1 family member A3)
- LOC121106449 (dehydrogenase/reductase SDR family member 9-like)
- DHRS3 (dehydrogenase/reductase 3)
- RPE65 (RPE65, retinoid isomerohydrolase)
- ALDH1A1 (aldehyde dehydrogenase 1 family member A1)
- DPM2 (dolichyl-phosphate mannosyltransferase subunit 2, regulatory)
- LMBR1 (limb development membrane protein 1)

GO term: isoprenoid biosynthetic process
The chemical reactions and pathways resulting in the formation of an isoprenoid compound, isoprene (2-methylbuta-1,3-diene) or compounds containing or derived from linked isoprene (3-methyl-2-butenylene) residues.
Identifier: GO:0008299
Synonyms: isoprenoid anabolism; isoprenoid biosynthesis; isoprenoid formation; isoprenoid synthesis
Parent terms: is a isoprenoid metabolic process; is a lipid biosynthetic process
Child terms with annotated genes: isopentenyl diphosphate biosynthetic process (4); polyprenol biosynthetic process (1); terpenoid biosynthetic process (13)
